# Major Affective Disorder 7

Organism: Rattus norvegicus
Source: Rat Genome Database disease ontology annotations
Evidence codes: ISO sequence orthology

Genes annotated directly (1):
- Xbp1 (X-box binding protein 1): ISO from CTD; ISO from ClinVar | susceptibility, ISO from OMIM

Identifier: DOID:9006048
Synonyms: MAFD7
Parent terms: is a bipolar disorder
